Stillbirth
Homo sapiens, Rat Genome Database disease ontology annotations

The event that a FETUS is born dead or stillborn.

Identifier: DOID:9005745
Synonyms: Stillbirths
Parent terms: is a Fetal Death
Evidence codes: IAGP association of genotype and phenotype

Genes annotated directly (5):
- ACE (angiotensin I converting enzyme): IAGP from ClinVar PMID:34906502
- RIT1 (Ras like without CAAX 1): IAGP from ClinVar PMID:25049390
- COL1A2 (collagen type I alpha 2 chain): IAGP from ClinVar PMID:25741868
- CDK8 (cyclin dependent kinase 8): IAGP from ClinVar PMID:25741868
- ARSL (arylsulfatase L): IAGP from ClinVar
